Organism: Xenopus tropicalis
Source: Alliance of Genome Resources disease annotations
Evidence codes: IEA electronic annotation

Associated genes (1):
- dnah7 (dynein, axonemal, heavy chain 7): implicated via orthology, IEA based on DNAH7 (Hsa)

Disease: primary ciliary dyskinesia 50
A primary ciliary dyskinesia characterized by chronic sinusitis, bronchitis, and male infertility with markedly reduced progressive motility and multiple morphologic abnormalities of the flagella resulting from defects or loss of the inner dynein arms of the sperm flagella that has material basis in homozygous or compound heterozygous mutation in the DNAH7 gene on chromosome 2q32.
Identifier: DOID:0070763
Synonyms: CILD50; DNAH7-related condition
Parent terms: is a autosomal recessive disease; is a primary ciliary dyskinesia
